MTA3 (metastasis associated 1 family member 3)
Homo sapiens, RegNetwork

Targets (3):
- CGB5 (chorionic gonadotropin subunit beta 5)
- GRB2 (growth factor receptor bound protein 2)
- SNAI1 (snail family transcriptional repressor 1)
